eukaryotic initiation factor eIF2 binding
Mus musculus, Gene Ontology annotations

Binding to eukaryotic initiation factor eIF2, a protein complex involved in the initiation of ribosome-mediated translation.

Identifier: GO:0071074
Parent terms: is a translation initiation factor binding
Aspect: molecular function
Evidence codes: IBA biological aspect of ancestor; IC inferred by curator; IEA electronic annotation; IPI physical interaction; ISO sequence orthology

Genes annotated directly (6):
- Eif2ak3 (eukaryotic translation initiation factor 2 alpha kinase 3): enables, IC (part of response to endoplasmic reticulum stress) PMID:14729979
- Eif2ak4 (eukaryotic translation initiation factor 2 alpha kinase 4): enables, IC (part of response to endoplasmic reticulum stress; part of cellular response to amino acid starvation) PMID:14729979
- Eif5 (eukaryotic translation initiation factor 5): enables, IBA; ISO
- Nck1 (non-catalytic region of tyrosine kinase adaptor protein 1): enables, IPI with Eif2s2 PMID:11959995; ISO; IEA
- Ppp1r15a (protein phosphatase 1, regulatory subunit 15A): enables, ISO
- Ppp1r15b (protein phosphatase 1, regulatory subunit 15B): enables, IEA; ISO
